Organism: Macaca mulatta
Source: Gene Ontology annotations
Aspect: molecular function
Evidence codes: IEA electronic annotation

Genes annotated directly (1):
- SLC39A9 (solute carrier family 39 member 9): enables, IEA

GO term: zinc efflux transmembrane transporter activity
Enables the transfer of a zinc ion or zinc ions from the inside of the cell to the outside of the cell across a membrane.
Identifier: GO:0022883
Synonyms: zinc efflux permease activity
Parent terms: is a zinc ion transmembrane transporter activity; is a monoatomic cation efflux transmembrane transporter activity
